normal acidification of growth medium in stationary phase
Schizosaccharomyces pombe, PomBase single-locus phenotype annotations

A cell population phenotype in which the pH of a growth medium in which a cell population grows to stationary phase decreases to a normal (i.e. indistinguishable from wild type) extent.

Identifier: FYPO:0003861
Parent terms: is a cell population phenotype; is a normal phenotype

Genes whose perturbation gives this phenotype (3):
- pef1 (cyclin-dependent protein kinase Pho85/PhoA-like Pef1): pef1delta (deletion, cell growth assay) PMID:23874875
- clg1 (cyclin Clg1): clg1delta (deletion, Substance quantification) PMID:23874875
- cek1 (serine/threonine protein kinase Cek1): cek1delta (deletion, Substance quantification) PMID:23874875
